# Malignant neoplasm of larynx

Organism: Homo sapiens
Source: Enrichr library DisGeNET
Set type: genes associated with a disease
Resource: https://www.disgenet.org

Genes (128):
- NLRP2 (NLR family pyrin domain containing 2)
- NOS3 (nitric oxide synthase 3)
- IL1B (interleukin 1 beta)
- COMMD3-BMI1 (COMMD3-BMI1 readthrough)
- OGT (O-linked N-acetylglucosamine (GlcNAc) transferase)
- CXCL8 (C-X-C motif chemokine ligand 8)
- RECQL5 (RecQ like helicase 5)
- ERGIC1 (endoplasmic reticulum-golgi intermediate compartment 1)
- IL12B (interleukin 12B)
- ERCC5 (ERCC excision repair 5, endonuclease)
- ADH1C (alcohol dehydrogenase 1C (class I), gamma polypeptide)
- EPHB6 (EPH receptor B6)
- NBN (nibrin)
- NME1 (NME/NM23 nucleoside diphosphate kinase 1)
- PTPN11 (protein tyrosine phosphatase non-receptor type 11)
- INPP4B (inositol polyphosphate-4-phosphatase type II B)
- CD80 (CD80 molecule)
- ADH1A (alcohol dehydrogenase 1A (class I), alpha polypeptide)
- EGFR (epidermal growth factor receptor)
- XRCC1 (X-ray repair cross complementing 1)
- SLPI (secretory leukocyte peptidase inhibitor)
- AVP (arginine vasopressin)
- RBP1 (retinol binding protein 1)
- MMP11 (matrix metallopeptidase 11)
- CYP1B1 (cytochrome P450 family 1 subfamily B member 1)
- XRCC3 (X-ray repair cross complementing 3)
- PLK2 (polo like kinase 2)
- MAPK3 (mitogen-activated protein kinase 3)
- MCL1 (MCL1 apoptosis regulator, BCL2 family member)
- CHD5 (chromodomain helicase DNA binding protein 5)
- CHEK2 (checkpoint kinase 2)
- PTGS2 (prostaglandin-endoperoxide synthase 2)
- MT2A (metallothionein 2A)
- RAD50 (RAD50 double strand break repair protein)
- KCNH2 (potassium voltage-gated channel subfamily H member 2)
- CAPN10 (calpain 10)
- ADH4 (alcohol dehydrogenase 4 (class II), pi polypeptide)
- NOD2 (nucleotide binding oligomerization domain containing 2)
- GSTM1 (glutathione S-transferase mu 1)
- BRCA1 (BRCA1 DNA repair associated)
- NR1H2 (nuclear receptor subfamily 1 group H member 2)
- ERCC2 (ERCC excision repair 2, TFIIH core complex helicase subunit)
- CAPN1 (calpain 1)
- HPGDS (hematopoietic prostaglandin D synthase)
- KLF5 (KLF transcription factor 5)
- DCAF12 (DDB1 and CUL4 associated factor 12)
- IGF1R (insulin like growth factor 1 receptor)
- UCN3 (urocortin 3)
- AKR1B1 (aldo-keto reductase family 1 member B)
- GSTP1 (glutathione S-transferase pi 1)
- MIR203A (microRNA 203a)
- CD44 (CD44 molecule (IN blood group))
- ADH5 (alcohol dehydrogenase 5 (class III), chi polypeptide)
- PROM1 (prominin 1)
- SLCO6A1 (solute carrier organic anion transporter family member 6A1)
- CCND1 (cyclin D1)
- STAT3 (signal transducer and activator of transcription 3)
- AKR1A1 (aldo-keto reductase family 1 member A1)
- TOPBP1 (DNA topoisomerase II binding protein 1)
- EIF4E (eukaryotic translation initiation factor 4E)
- GSTT1 (glutathione S-transferase theta 1)
- MDM2 (MDM2 proto-oncogene)
- HIF1A (hypoxia inducible factor 1 subunit alpha)
- CYP2D6 (cytochrome P450 family 2 subfamily D member 6 (gene/pseudogene))
- MMP9 (matrix metallopeptidase 9)
- EPHA7 (EPH receptor A7)
- NAT2 (N-acetyltransferase 2)
- MPO (myeloperoxidase)
- KMT2C (lysine methyltransferase 2C)
- S100A2 (S100 calcium binding protein A2)
- ERCC6 (ERCC excision repair 6, chromatin remodeling factor)
- ERCC1 (ERCC excision repair 1, endonuclease non-catalytic subunit)
- SLC2A1 (solute carrier family 2 member 1)
- AURKA (aurora kinase A)
- MIR145 (microRNA 145)
- XPC (XPC complex subunit, DNA damage recognition and repair factor)
- TNFSF13 (TNF superfamily member 13)
- ARL11 (ARF like GTPase 11)
- SLC2A14 (solute carrier family 2 member 14)
- MRE11 (MRE11 double strand break repair nuclease)
- AD11 (Alzheimer disease-11)
- ADH7 (alcohol dehydrogenase 7 (class IV), mu or sigma polypeptide)
- MIR196A1 (microRNA 196a-1)
- GSTM3 (glutathione S-transferase mu 3)
- BCL2 (BCL2 apoptosis regulator)
- MMP3 (matrix metallopeptidase 3)
- XPA (XPA, DNA damage recognition and repair factor)
- GPX1 (glutathione peroxidase 1)
- CYP1A1 (cytochrome P450 family 1 subfamily A member 1)
- GJB5 (gap junction protein beta 5)
- ABCG2 (ATP binding cassette subfamily G member 2 (JR blood group))
- CDKN2A (cyclin dependent kinase inhibitor 2A)
- GSK3B (glycogen synthase kinase 3 beta)
- PRKD1 (protein kinase D1)
- SOX2 (SRY-box transcription factor 2)
- EPHX1 (epoxide hydrolase 1)
- CAST (calpastatin)
- TYMS (thymidylate synthetase)
- PDIA3 (protein disulfide isomerase family A member 3)
- UGT1A7 (UDP glucuronosyltransferase family 1 member A7)
- SATB2 (SATB homeobox 2)
- GSTM2 (glutathione S-transferase mu 2)
- ANXA5 (annexin A5)
- GSTK1 (glutathione S-transferase kappa 1)
- MIR296 (microRNA 296)
- ADH6 (alcohol dehydrogenase 6 (class V))
- TP53 (tumor protein p53)
- CYP2E1 (cytochrome P450 family 2 subfamily E member 1)
- ANXA1 (annexin A1)
- CSF2 (colony stimulating factor 2)
- ERCC4 (ERCC excision repair 4, endonuclease catalytic subunit)
- CADM1 (cell adhesion molecule 1)
- RAD23B (RAD23 nucleotide excision repair protein B)
- CRYAB (crystallin alpha B)
- RECQL (RecQ like helicase)
- HPSE (heparanase)
- ZYX (zyxin)
- SLC19A1 (solute carrier family 19 member 1)
- ISG15 (ISG15 ubiquitin like modifier)
- RUNX3 (RUNX family transcription factor 3)
- UGT1A1 (UDP glucuronosyltransferase family 1 member A1)
- GDE1 (glycerophosphodiester phosphodiesterase 1)
- ADH1B (alcohol dehydrogenase 1B (class I), beta polypeptide)
- MIR27A (microRNA 27a)
- SLC2A3 (solute carrier family 2 member 3)
- ERBB2 (erb-b2 receptor tyrosine kinase 2)
- BRCA2 (BRCA2 DNA repair associated)
- BMI1 (BMI1 proto-oncogene, polycomb ring finger)
